Gene list: PC(20:1(11Z)/18:1(9Z))
Species: Homo sapiens
Database: Harmonizome dataset HMDB Metabolites of Enzymes
Link: http://www.hmdb.ca/metabolites/HMDB08302
Set type: metabolite
Association: protein-metabolite associations by manual literature curation
Measurement: association by literature curation

Genes (77):
ABCB4, APOA5, ARFGAP1, ATP10A, ATP10B, ATP10D, ATP11A, ATP11B, ATP11C, ATP8A1, ATP8A2, ATP8B1, ATP8B2, ATP8B3, ATP8B4, ATP9A, BDH1, CEPT1, CHKA, CHPT1, CLC, LCAT, LPCAT1, LPCAT2, LPCAT3,
LRAT, LYPLA1, LYPLA2, MOGAT2, PCTP, PCYT1A, PCYT1B, PEBP1, PEBP4, PEMT, PITPNA, PITPNB, PITPNM1, PITPNM2, PITPNM3, PLA2G10, PLA2G12A, PLA2G12B, PLA2G15, PLA2G1B, PLA2G2A, PLA2G2C, PLA2G2D, PLA2G2E, PLA2G2F,
PLA2G3, PLA2G4A, PLA2G4B, PLA2G4C, PLA2G4D, PLA2G4E, PLA2G4F, PLA2G5, PLA2G6, PLB1, PLCD3, PLD1, PLD2, PLD3, PLD4, PLD6, PLSCR1, PLSCR2, PLSCR3, PLSCR4, PLSCR5, PLTP, PNPLA6, PTDSS1, SCGB1A1,
SGMS1, SGMS2
